regulation of cell-cell adhesion (GO:0022407)
Danio rerio, FishEnrichr library GO Biological Process 2018

Set type: genes annotated to a Gene Ontology biological process

Genes (14):
efna5a, efna5b, ephb3a, flot2a, hs2st1a, htt, lef1, nrarpa, nrarpb, prnpb, snai1b, tenm3, zeb1a, zeb1b
